COLO741
Homo sapiens, Harmonizome dataset Achilles Cell Line Gene Essentiality Profiles

disease: carcinoma, colon (Cell Line Ontology, CLO_0002558)

Set type: cell line
Association: gene-cell line associations by sensitivity of cell line to gene knockdown
Measurement: relative cell proliferation

Increased fitness (109):
- AANAT (aralkylamine N-acetyltransferase)
- PRDM11 (PR/SET domain 11)
- H2BC11 (H2B clustered histone 11)
- HOXC13 (homeobox C13)
- HDGFL3 (HDGF like 3)
- CELA1 (chymotrypsin like elastase 1)
- MAB21L2 (mab-21 like 2)
- ASAH2 (N-acylsphingosine amidohydrolase 2)
- FBXL19 (F-box and leucine rich repeat protein 19)
- CFD (complement factor D)
- CCL21 (C-C motif chemokine ligand 21)
- TRPC7 (transient receptor potential cation channel subfamily C member 7)
- BAG1 (BAG cochaperone 1)
- TPSG1 (tryptase gamma 1)
- UBTF (upstream binding transcription factor)
- TNS3 (tensin 3)
- STYX (serine/threonine/tyrosine interacting protein)
- BMP5 (bone morphogenetic protein 5)
- CLEC2D (C-type lectin domain family 2 member D)
- SDR9C7 (short chain dehydrogenase/reductase family 9C member 7)
- TAL1 (TAL bHLH transcription factor 1, erythroid differentiation factor)
- NFE2L2 (NFE2 like bZIP transcription factor 2)
- PTPRN2 (protein tyrosine phosphatase receptor type N2)
- CPSF2 (cleavage and polyadenylation specific factor 2)
- IDI1 (isopentenyl-diphosphate delta isomerase 1)
- BPGM (bisphosphoglycerate mutase)
- FLT1 (fms related receptor tyrosine kinase 1)
- ATP6V1B2 (ATPase H+ transporting V1 subunit B2)
- DSG4 (desmoglein 4)
- SLC26A3 (solute carrier family 26 member 3)
- ADCY2 (adenylate cyclase 2)
- AMDHD2 (amidohydrolase domain containing 2)
- FOXD2 (forkhead box D2)
- IGFBP5 (insulin like growth factor binding protein 5)
- NXF3 (nuclear RNA export factor 3)
- CYP2W1 (cytochrome P450 family 2 subfamily W member 1)
- GLE1 (GLE1 RNA export mediator)
- KIF1B (kinesin family member 1B)
- AKAP9 (A-kinase anchoring protein 9)
- ADIPOR1 (adiponectin receptor 1)
- DDX50 (DExD-box helicase 50)
- NCBP3 (nuclear cap binding subunit 3)
- NQO2 (N-ribosyldihydronicotinamide:quinone dehydrogenase 2)
- PSMA8 (proteasome 20S subunit alpha 8)
- ACSS1 (acyl-CoA synthetase short chain family member 1)
- PCSK4 (proprotein convertase subtilisin/kexin type 4)
- SUOX (sulfite oxidase)
- PRSS36 (serine protease 36)
- INS-IGF2 (INS-IGF2 readthrough)
- PC (pyruvate carboxylase)
- RHOT2 (ras homolog family member T2)
- SRRM2 (serine/arginine repetitive matrix 2)
- SLC41A1 (solute carrier family 41 member 1)
- SF3B2 (splicing factor 3b subunit 2)
- HRH2 (histamine receptor H2)
- POR (cytochrome p450 oxidoreductase)
- FOXE3 (forkhead box E3)
- ZNF267 (zinc finger protein 267)
- GTF2F1 (general transcription factor IIF subunit 1)
- DOCK2 (dedicator of cytokinesis 2)
- PLD2 (phospholipase D2)
- TRMT1 (tRNA methyltransferase 1)
- TSN (translin)
- SSX7 (SSX family member 7)
- TIPRL (TOR signaling pathway regulator)
- METRN (meteorin, glial cell differentiation regulator)
- GPBAR1 (G protein-coupled bile acid receptor 1)
- DSG1 (desmoglein 1)
- NR2E1 (nuclear receptor subfamily 2 group E member 1)
- GPX4 (glutathione peroxidase 4)
- DNAJB4 (DnaJ heat shock protein family (Hsp40) member B4)
- WNT5A (Wnt family member 5A)
- FUBP1 (far upstream element binding protein 1)
- LANCL1 (LanC like glutathione S-transferase 1)
- ZNF576 (zinc finger protein 576)
- EGR3 (early growth response 3)
- ZNF513 (zinc finger protein 513)
- IRX5 (iroquois homeobox 5)
- SHOX2 (SHOX homeobox 2)
- CDK2 (cyclin dependent kinase 2)
- GPR35 (G protein-coupled receptor 35)
- ZMAT2 (zinc finger matrin-type 2)
- CHD6 (chromodomain helicase DNA binding protein 6)
- CAD (carbamoyl-phosphate synthetase 2, aspartate transcarbamylase, and dihydroorotase)
- PPIA (peptidylprolyl isomerase A)
- MATN3 (matrilin 3)
- CSNK1E (casein kinase 1 epsilon)
- SP2 (Sp2 transcription factor)
- HLA-DMB (major histocompatibility complex, class II, DM beta)
- SLCO1B1 (solute carrier organic anion transporter family member 1B1)
- GYS1 (glycogen synthase 1)
- PSMA4 (proteasome 20S subunit alpha 4)
- SSX2 (SSX family member 2)
- MAST2 (microtubule associated serine/threonine kinase 2)
- RPE (ribulose-5-phosphate-3-epimerase)
- SPARC (secreted protein acidic and cysteine rich)
- SORCS3 (sortilin related VPS10 domain containing receptor 3)
- CLPB (ClpB family mitochondrial disaggregase)
- NRTN (neurturin)
- TBX5 (T-box transcription factor 5)
- CYB5R3 (cytochrome b5 reductase 3)
- LBR (lamin B receptor)
- SDK1 (sidekick cell adhesion molecule 1)
- PDE11A (phosphodiesterase 11A)
- SLC25A13 (solute carrier family 25 member 13)
- ABLIM1 (actin binding LIM protein 1)
- HMGB2 (high mobility group box 2)
- CERT1 (ceramide transporter 1)
- PDCD1 (programmed cell death 1)

Decreased fitness (162):
HLA-DRB4, HLA-DRB6, MUC7, ZNF91, UBQLN1, EFHD1, PPP1R1A, GNPNAT1, ZBTB3, IFT54, ATF7, ZNF449, BRAF, PAQR5, MSANTD2, AZIN1, INPP5F, RIC8B, HLA-C, STK17A, GALNT13, PSEN2, PRSS48, CDC42, TMPRSS5,
EFCAB3, MTMR12, IMMP2L, SLC19A3, GGPS1, HLA-E, PDILT, ZNF845, SLC28A2, PHLPP2, ZNF320, TEC, PPP1R8, ZFP91-CNTF, TM9SF3, P2RX2, DPM2, SSBP2, MON1B, WDR11, UTRN, EPS15L1, DNAJC16, SLC12A2, ODC1,
NCAN, LY75-CD302, ATF7IP2, PPP1R2, RBM10, EHBP1, SLC25A40, CUL9, IVD, PRG3, PIK3R6, MAPK4, ARSA, JMJD6, TMEM94, MARCO, POLE2, CALU, OR2AK2, AKAP3, PLA2G7, GRK5, ZNFX1, ACTL8, GPR174,
EOMES, SCD, RASGRP3, LCK, TRIP10, SGO1, CHRNG, SHBG, IL27RA, CNTF, BHMT2, SEC23B, PSAP, RABEP1, FBXO9, AMY2B, ACHE, MTHFD2, FBXW11, CXCL1, DBNL, PIR-FIGF, MMP13, PPIL4, TAS2R20,
ZNF525, RIPK1, BCHE, UGT1A1, VPS29, TONSL, SCAF11, MICAL2, TMEM33, PLXND1, SENP3, BPNT2, NINJ2, SOX10, ZNF792, ATP5MC3, NLRP12, KCTD3, RNF20, ZNF563, KLHL9, HSPA9, GK5, RNF212, ABAT,
KCNK10, CAPN12, KLK12, ZNF611, IFNA2, SECISBP2L, DSCAML1, ACP6, RFC1, AGPAT3, NT5C1B-RDH14, LZIC, DHH, LMO7, EAF2, WFDC5, MAPK1, IL22, PUF60, GYS2, PDAP1, ABCC8, STIL, ESM1, SBNO1,
CCNE2, NSF, GFPT2, SLC34A3, ZNF835, ZNF555, TLE1, ATRX, ACTR3B, PCDHB4, PHF1, SEC23A
